increased pulmonary respiratory rate
Rattus norvegicus, Rat Genome Database, Mammalian Phenotype annotations

greater than the normal number of breaths per minute

Identifier: MP:0005573
Synonyms: increased BF; increased breathing frequency; increased pulmonary ventilation rate; increased respiration rate; increased respiratory rate; increased ventilation rate
Parent terms: is a abnormal pulmonary respiratory rate

Genes whose perturbation gives this phenotype (2):
- Mecp2 (methyl CpG binding protein 2): PMID:27329765
- Tardbp (TAR DNA binding protein): PMID:27793099
